Transcription factor: BAP1 (BRCA1 associated deubiquitinase 1)
Species: Homo sapiens
Database: TransmiR v3, ChIP-seq

Level 1: binding at a predicted promoter (121):
hsa-let-7a-1, hsa-let-7d, hsa-let-7f-1, hsa-mir-101-1, hsa-mir-10392, hsa-mir-10394, hsa-mir-10395, hsa-mir-10398, hsa-mir-10400, hsa-mir-10401, hsa-mir-10523, hsa-mir-106b, hsa-mir-1184-1, hsa-mir-12114, hsa-mir-12119, hsa-mir-12122, hsa-mir-12130, hsa-mir-12136, hsa-mir-1234, hsa-mir-129-2, hsa-mir-1302-10, hsa-mir-1302-2, hsa-mir-1302-3, hsa-mir-146b, hsa-mir-1470,
hsa-mir-1538, hsa-mir-1843, hsa-mir-190a, hsa-mir-191, hsa-mir-194-1, hsa-mir-197, hsa-mir-1976, hsa-mir-215, hsa-mir-219a-1, hsa-mir-23b, hsa-mir-24-1, hsa-mir-2467, hsa-mir-25, hsa-mir-26b, hsa-mir-27b, hsa-mir-2861, hsa-mir-3124, hsa-mir-3153, hsa-mir-3184, hsa-mir-3188, hsa-mir-3202-1, hsa-mir-339, hsa-mir-3609, hsa-mir-3648-1, hsa-mir-3661,
hsa-mir-3671, hsa-mir-3678, hsa-mir-3680-2, hsa-mir-3692, hsa-mir-3913-1, hsa-mir-3913-2, hsa-mir-3928, hsa-mir-3960, hsa-mir-425, hsa-mir-4256, hsa-mir-4290, hsa-mir-4440, hsa-mir-4441, hsa-mir-4489, hsa-mir-4508, hsa-mir-4519, hsa-mir-4520-2, hsa-mir-4638, hsa-mir-4659b, hsa-mir-4660, hsa-mir-4665, hsa-mir-4667, hsa-mir-4674, hsa-mir-4728, hsa-mir-4737,
hsa-mir-4738, hsa-mir-4746, hsa-mir-4754, hsa-mir-4757, hsa-mir-4762, hsa-mir-4784, hsa-mir-5004, hsa-mir-5087, hsa-mir-548f-3, hsa-mir-5584, hsa-mir-564, hsa-mir-568, hsa-mir-5787, hsa-mir-6073, hsa-mir-6077, hsa-mir-6081, hsa-mir-6505, hsa-mir-651, hsa-mir-6515, hsa-mir-6529, hsa-mir-670, hsa-mir-6721, hsa-mir-6724-1, hsa-mir-6724-3, hsa-mir-6736,
hsa-mir-6737, hsa-mir-6740, hsa-mir-6755, hsa-mir-6764, hsa-mir-6769b, hsa-mir-6773, hsa-mir-6784, hsa-mir-6796, hsa-mir-6800, hsa-mir-6810, hsa-mir-6825, hsa-mir-6842, hsa-mir-6859-2, hsa-mir-7-1, hsa-mir-7112, hsa-mir-7976, hsa-mir-8075, hsa-mir-8076, hsa-mir-93, hsa-mir-942, hsa-mir-9903

Level 2: binding at a promoter supported by high-throughput data (308):
hsa-mir-3181 hsa-let-7g hsa-mir-6726 hsa-mir-4688 hsa-mir-4461 hsa-mir-3654 hsa-mir-4723 hsa-mir-7106 hsa-mir-4646 hsa-mir-6848 hsa-mir-7109 hsa-mir-3657 hsa-mir-378d-2 hsa-mir-6733 hsa-mir-6766 hsa-mir-4448 hsa-mir-3680-1 hsa-mir-6889 hsa-mir-6776 hsa-mir-4517 hsa-mir-4642 hsa-mir-1180 hsa-mir-3121 hsa-mir-6861 hsa-mir-1227
hsa-mir-320b-2 hsa-mir-6758 hsa-mir-1343 hsa-mir-6742 hsa-mir-6851 hsa-mir-4647 hsa-mir-423 hsa-mir-2277 hsa-mir-4748 hsa-mir-1255b-2 hsa-mir-588 hsa-mir-6884 hsa-mir-2278 hsa-mir-4779 hsa-mir-3607 hsa-mir-3138 hsa-mir-5091 hsa-mir-4781 hsa-mir-3618 hsa-mir-8077 hsa-mir-6849 hsa-mir-3064 hsa-mir-933 hsa-mir-6125 hsa-mir-630
hsa-mir-586 hsa-mir-597 hsa-mir-7161 hsa-mir-6781 hsa-mir-6747 hsa-mir-5089 hsa-mir-5581 hsa-mir-1307 hsa-mir-4782 hsa-mir-3939 hsa-mir-1909 hsa-mir-320a hsa-mir-6803 hsa-mir-553 hsa-mir-632 hsa-mir-3662 hsa-mir-4467 hsa-mir-6789 hsa-mir-1914 hsa-mir-4771-2 hsa-mir-6894 hsa-mir-6866 hsa-mir-548e hsa-mir-6798 hsa-mir-6802
hsa-mir-6859-1 hsa-mir-6751 hsa-mir-3656 hsa-mir-6780a hsa-mir-4766 hsa-mir-1322 hsa-mir-3115 hsa-mir-6890 hsa-mir-210 hsa-mir-5697 hsa-mir-4750 hsa-mir-6516 hsa-mir-3655 hsa-mir-6743 hsa-mir-4515 hsa-mir-7705 hsa-mir-6862-2 hsa-mir-4453 hsa-mir-761 hsa-mir-1539 hsa-mir-940 hsa-mir-580 hsa-mir-641 hsa-mir-4444-1 hsa-mir-7113
hsa-mir-3173 hsa-mir-6070 hsa-mir-1226 hsa-mir-4434 hsa-mir-6133 hsa-mir-4657 hsa-mir-15b hsa-mir-454 hsa-mir-6508 hsa-mir-4691 hsa-mir-636 hsa-mir-1273c hsa-mir-3146 hsa-mir-6786 hsa-mir-4263 hsa-mir-6759 hsa-mir-637 hsa-mir-16-2 hsa-mir-484 hsa-mir-6856 hsa-mir-6862-1 hsa-mir-6749 hsa-mir-3652 hsa-mir-1306 hsa-mir-5001
hsa-mir-4730 hsa-mir-6893 hsa-mir-3941 hsa-mir-4721 hsa-mir-4326 hsa-mir-4666a hsa-mir-6512 hsa-mir-6790 hsa-mir-4745 hsa-mir-638 hsa-mir-5706 hsa-mir-4295 hsa-mir-3691 hsa-mir-6885 hsa-mir-26a-2 hsa-mir-6783 hsa-mir-5695 hsa-mir-4765 hsa-mir-7111 hsa-mir-6079 hsa-mir-4258 hsa-mir-6727 hsa-mir-4512 hsa-mir-3136 hsa-mir-4422
hsa-mir-937 hsa-mir-6816 hsa-mir-4292 hsa-mir-6739 hsa-mir-3157 hsa-mir-3192 hsa-mir-3162 hsa-mir-21 hsa-mir-5094 hsa-mir-6799 hsa-mir-6734 hsa-mir-4796 hsa-mir-6847 hsa-mir-6852 hsa-mir-548ar hsa-mir-4655 hsa-mir-1304 hsa-mir-2909 hsa-mir-103a-1 hsa-mir-1285-1 hsa-mir-5582 hsa-mir-548aw hsa-mir-562 hsa-mir-611 hsa-mir-544b
hsa-mir-5090 hsa-mir-4800 hsa-mir-3160-1 hsa-mir-6735 hsa-mir-4644 hsa-mir-30e hsa-mir-8072 hsa-mir-6877 hsa-mir-6812 hsa-mir-3620 hsa-mir-33a hsa-mir-5692b hsa-mir-593 hsa-mir-548d-1 hsa-mir-6859-3 hsa-mir-7108 hsa-mir-627 hsa-mir-6821 hsa-mir-558 hsa-mir-3165 hsa-mir-939 hsa-mir-4720 hsa-mir-6854 hsa-mir-6846 hsa-mir-571
hsa-mir-7974 hsa-mir-1537 hsa-mir-3177 hsa-mir-4511 hsa-mir-301a hsa-mir-1281 hsa-mir-5587 hsa-mir-6853 hsa-mir-1908 hsa-mir-7107 hsa-mir-628 hsa-mir-5585 hsa-mir-1825 hsa-mir-1288 hsa-mir-6874 hsa-mir-3198-2 hsa-mir-6833 hsa-mir-6806 hsa-mir-30c-1 hsa-mir-5047 hsa-mir-4727 hsa-mir-877 hsa-mir-4498 hsa-mir-548o-2 hsa-mir-658
hsa-mir-659 hsa-mir-95 hsa-mir-5000 hsa-mir-762 hsa-mir-6873 hsa-mir-4749 hsa-mir-647 hsa-mir-1181 hsa-mir-4706 hsa-mir-6719 hsa-mir-6750 hsa-mir-6850 hsa-mir-943 hsa-mir-4786 hsa-mir-6501 hsa-mir-4504 hsa-mir-6769a hsa-mir-671 hsa-mir-6514 hsa-mir-101-2 hsa-mir-6797 hsa-mir-6506 hsa-mir-6855 hsa-mir-3176 hsa-mir-4651
hsa-mir-4315-1 hsa-mir-30b hsa-mir-4742 hsa-mir-32 hsa-mir-5006 hsa-mir-499a hsa-mir-4690 hsa-mir-148b hsa-mir-4677 hsa-mir-3677 hsa-mir-5187 hsa-mir-5009 hsa-mir-643 hsa-mir-6832 hsa-mir-6801 hsa-mir-4673 hsa-mir-6837 hsa-mir-6793 hsa-mir-598 hsa-mir-6844 hsa-mir-6834 hsa-mir-1236 hsa-mir-4485 hsa-mir-6748 hsa-mir-6741
hsa-mir-4315-2 hsa-mir-3610 hsa-mir-1278 hsa-mir-555 hsa-mir-548a-3 hsa-mir-4753 hsa-mir-1289-1 hsa-mir-590 hsa-mir-4663 hsa-mir-30d hsa-mir-3651 hsa-mir-589 hsa-mir-3122 hsa-mir-3130-2 hsa-mir-4707 hsa-mir-6831 hsa-mir-6752 hsa-mir-4999 hsa-mir-6838 hsa-mir-3140 hsa-mir-6804 hsa-mir-548l hsa-mir-6878 hsa-mir-6895 hsa-mir-4653
hsa-mir-6780b hsa-mir-6868 hsa-mir-4659a hsa-mir-8055 hsa-mir-3150a hsa-mir-3940 hsa-mir-186 hsa-mir-548al
